Organism: Caenorhabditis elegans
Source: WormEnrichr library Coexpression Predicted GO Biological Process 2018
Set type: genes predicted for the term from their co-expression with genes already linked to it

Genes (200):
abt-1, abt-5, acdh-8, algn-8, ant-1.3, ant-1.4, B0207.7, B0218.5, B0524.2, C02G6.2, C05C12.1, C06A8.6, C08F8.6, C09D4.3, C10G11.8, C14A4.13, C14C10.1, C18H7.4, C25A8.5, C27D6.11, C27D8.1, C28A5.6, C28F5.4, C34B2.3, C35E7.10,
C49C8.1, C55B7.10, C55C3.4, C56A3.8, cas-2, catp-4, cbs-2, cdc-37, cdc-48.1, cdc-48.2, clp-3, clp-6, cnnm-4, cpb-1, cpb-2, cpb-3, csr-1, cul-3, D2045.5, dhc-1, dhhc-12, dna-2, ect-2, eel-1, elli-1,
F22B3.8, F23C8.8, F25F2.1, F26A1.3, F26E4.5, F26F2.7, F33D11.7, F35C11.3, F36H12.9, F37A4.5, F38E1.3, F44E7.4, F56F4.3, F57B9.8, F59A3.8, F59A6.4, fer-1, frk-1, gla-3, glp-1, gly-14, gpa-16, gskl-2, gsp-3, gsp-4,
H05L14.1, hcp-1, hcp-2, hcp-4, him-3, him-6, hrde-1, hsp-4, htp-3, imb-3, immt-2, K06H7.8, K07A3.3, K09B11.5, K09E4.1, K11C4.1, K12D12.5, kin-21, kin-24, kin-26, kin-5, M7.7, mib-1, mre-11, msh-6,
msp-77, mut-14, mut-7, nkb-2, nmy-2, nos-1, npp-10, npp-14, npp-6, npp-9, ntl-2.2, pck-3, plk-2, pold-1, ppw-1, prg-1, R05H5.4, R06F6.8, R11E3.1, R13H9.6, rga-3, rga-4, rnh-1.1, rnp-8, rod-1,
rpn-1, rpn-2, rpn-5, rpn-6.2, rpt-1, rrf-3, rtel-1, scc-1, scrm-5, scrm-6, scrm-7, sdha-2, sep-1, set-9, snf-10, snf-2, snf-5, snf-9, spd-5, spe-10, spe-15, spe-41, spe-5, spe-55, spe-6,
spe-8, sulp-6, sun-1, T05A7.6, T05F1.8, T06C10.3, T11F8.4, T15B12.2, T19D12.5, T21G5.1, T25B9.4, T25B9.5, tag-191, tag-314, tag-344, tat-3, ttbk-2.1, ttbk-2.2, ttbk-8.1, ttbk-8.2, uggt-2, W01B6.5, W02B12.12, W03G9.5, wago-4,
wee-1.3, wht-4, wht-5, wht-6, wht-8, wrn-1, xpc-1, xpf-1, Y106G6E.1, Y116A8C.24, Y38H8A.4, Y43C5B.2, Y52D5A.2, Y57A10A.31, Y69E1A.3, ZC581.2, ZC581.7, zipt-7.1, ZK354.2, ZK354.6, ZK507.1, ZK507.3, znfx-1, zwl-1, zyg-9

Gene set: male gamete generation (GO:0048232)
